GO term: protein phosphatase inhibitor activity
Species: Gallus gallus
Database: Gene Ontology annotations
Description: Binds to and stops, prevents or reduces the activity of a protein phosphatase.
Identifier: GO:0004864
Synonyms: phosphoprotein phosphatase inhibitor activity
Parent terms: is a phosphatase inhibitor activity; is a protein phosphatase regulator activity
Child terms with annotated genes: protein serine/threonine phosphatase inhibitor activity (7)
Aspect: molecular function
Evidence codes: IBA biological aspect of ancestor; IEA electronic annotation; ISS sequence or structural similarity

Genes annotated directly (6):
- PPP1R1A (protein phosphatase 1 regulatory inhibitor subunit 1A): enables, IEA; IBA
- PPP1R1C (protein phosphatase 1 regulatory inhibitor subunit 1C): enables, IEA; IBA
- PPP1R1B (protein phosphatase 1 regulatory inhibitor subunit 1B): enables, IEA; IBA
- ARPP19 (cAMP regulated phosphoprotein 19): enables, IBA
- ENSA (endosulfine alpha): enables, IBA
- CIP2A (cellular inhibitor of PP2A): enables, IEA; ISS

Genes annotated directly: enables, IEA (15):
YWHAB, RCAN1, TIPRL, LGALS3, PPME1, PHACTR2, PPP1R2, PHACTR1, PHACTR3, A0A8V1A9Q8, HSP90B1, LMTK2, PPP1R17, PPP4R4, CRY2

Further genes annotated to more specific terms (6):
PPP1R14C PABIR1 PPP1R14D PPP1R8 MYOZ1 PABIR2
